Solute carrier family 48 (SLC48)
Homo sapiens, HGNC gene groups

References: PMID:23506900.

Identifier: HGNC group 2198
Parent terms: subgroup of Solute carrier families (SLC)

Members (1):
- SLC48A1 (solute carrier family 48 member 1)
